Organism: Rattus norvegicus
Source: Gene Ontology annotations
Aspect: cellular component
Evidence codes: IDA direct assay; IEA electronic annotation; IEP expression pattern; IMP mutant phenotype; ISO sequence orthology

Genes annotated directly (13):
- Akap1 (A-kinase anchoring protein 1): is active in, IDA (part of neuromuscular junction) PMID:11716788
- Blk (BLK proto-oncogene, Src family tyrosine kinase): located in, IEA
- Gabarap (GABA type A receptor-associated protein): is active in, IDA (part of GABA-ergic synapse; part of hippocampal formation) PMID:11461150
- Gphn (gephyrin): is active in, IDA (part of glycinergic synapse; part of spinal cord) PMID:9714149; ISO | located in, IEA
- Hck (HCK proto-oncogene, Src family tyrosine kinase): located in, IEA
- Lck (LCK proto-oncogene, Src family tyrosine kinase): is active in, IDA (part of glutamatergic synapse; part of brain) PMID:14529711; IEP (part of glutamatergic synapse; part of brain) PMID:14529711 | located in, IEA
- Lyn (LYN proto-oncogene, Src family tyrosine kinase): is active in, IDA (part of glutamatergic synapse; part of brain) PMID:14529711; IEP (part of glutamatergic synapse; part of brain) PMID:14529711 | located in, IEA
- Nos1 (nitric oxide synthase 1): is active in, IDA (part of glutamatergic synapse; part of hippocampal formation) PMID:12388603
- Nsf (N-ethylmaleimide sensitive factor, vesicle fusing ATPase): is active in, IDA (part of GABA-ergic synapse; part of hippocampal formation) PMID:11461150
- Sipa1l3 (signal-induced proliferation-associated 1 like 3): is active in, IDA (part of glutamatergic synapse; part of hippocampal formation) PMID:26364583; IEP (part of glutamatergic synapse; part of hippocampal formation) PMID:26364583; IMP (part of glutamatergic synapse; part of hippocampal formation) PMID:26364583
- Src (SRC proto-oncogene, non-receptor tyrosine kinase): is active in, IDA (part of glutamatergic synapse; part of brain) PMID:14529711; IEP (part of glutamatergic synapse; part of brain) PMID:14529711
- Yes1 (YES proto-oncogene 1, Src family tyrosine kinase): is active in, IDA (part of glutamatergic synapse; part of brain) PMID:14529711; IEP (part of glutamatergic synapse; part of brain) PMID:14529711
- Zdhhc5 (zDHHC palmitoyltransferase 5): is active in, IDA (part of glutamatergic synapse; part of hippocampal formation) PMID:26334723; IDA (part of GABA-ergic synapse; part of hippocampal formation) PMID:26334723; IMP (part of glutamatergic synapse; part of hippocampal formation) PMID:26334723; IMP (part of GABA-ergic synapse; part of hippocampal formation) PMID:26334723

Further genes annotated to more specific terms (53):
Cit, Cask, Syngap1, Cript, Dlg1, Baiap2, Dlg3, Snx1, Exoc4, Tanc2, Tnik, Sipa1l2, Fam81a, Psd, Lin7b, Sh3gl1, Grid2ip, Abr, Ctnnd1, Akap5, Gria1, Shank3, Iqsec2, Arhgef2, Fabp5,
Ptk2b, Grin2b, Fyn, Cabp1, Mmp9, Actn2, Ctnnb1, Bcr, Dnm2, Prr7, Sh3gl3, Ctnna2, Dlgap1, Wwc1, Dlgap2, Tanc1, Nr3c2, Anks1b, Nr3c1, Gapdh, Grin2a, Grip2, Cdkl5, Dicer1, Ina,
Slc30a1, Iqsec1, Cfl1

GO term: postsynaptic specialization, intracellular component
A network of proteins adjacent to the postsynaptic membrane. Its major components include the proteins that spatially and functionally organize neurotransmitter receptors in the adjacent membrane, such as anchoring and scaffolding molecules, signaling enzymes and cytoskeletal components.
Identifier: GO:0099091
Parent terms: is a intracellular membraneless organelle; part of postsynaptic specialization
Child terms with annotated genes: postsynaptic density, intracellular component (54)
